# PAX4 (paired box 4)

Organism: Homo sapiens
Source: ChEA3 tissue library, brain
Content: genes co-expressed with the factor in samples of this tissue

Co-expressed genes (300):
COX6CP8 RP11-973N13.5 ZMYND19P1 ZNF563 EIF4BP4 MRGPRD KCNA10 KIAA0408 C22orf42 MCF2 PSMD6 RBM17P2 MRPS35P3 FCGR2B DRP2 PGAM1P6 ACVR2A METTL21EP RNASEH1P1 NDUFB10P2 ZNF33B RICTOR ZNF333 DEFB112 AC010095.6
MRPS18CP6 RUNX1T1 C1orf105 RP11-21G15.1 CTD-2267D19.7 LTN1 PEX11B RP11-1084A12.1 ACER1 PCNX4 RP11-157L3.11 NBPF5P RP11-568K15.1 UGT1A1 RBP5 ASZ1 IDO1 RANP4 CPN2 GTF2IP23 AC079907.1 RP11-75A9.3 ZNF226 RP11-397G17.1 ZSCAN4
DDX50P2 CHP2 HYAL1 RP5-884C9.3 BMS1P2 INSR DELEC1 NYAP2 ZNF785 RPL23AP66 GALR1 SLC5A12 TASL NKAIN1 EFCAB6 NDUFA5P11 LYL1 KRABD2 AL132640.1 SLC23A1 FOXL2NB BTF3L4 RP11-123C21.2 AC013439.4 RP11-244E17.1
SLC30A2 RP1-76C18.1 IL12B EIF1AY TPTE2P1 C8orf44-SGK3 SHOC1 KY PLEKHS1 RP11-708H21.1 SIGLEC9 RP11-1134I14.2 FAM106A DYNAP CASP10 SPDYE16 CHRM5 RP11-506H20.2 SYNPO2L PRRG4 IAH1 PTEN F2RL3 STMND1 ARHGAP15
E2F6P1 ALPK1 AC004076.7 AL365202.1 GBP4 RC3H1 UBE2G1 CT476828.20 DDX50P1 AC003005.4 FAM76A NDUFA5P5 DSG3 GPR156 RP11-12A20.7 TSLIG3A TASP1 ASB4 NLRP12 ZNF875 PCMTD1 MRPS31P5 AKAIN1 GGT6 SSX2
RPL23AP35 CLDN10 STAG3L3 DUOX2 APELA HTRA4 SLC6A4 RP11-756A22.7 VWA5B1 BCL11A RP11-484L7.2 CTC-281F24.3 UNC45B SEMA4A ST8SIA6 PATE4 ZNF662 KCNE1 AADAC HPSE GBP6 AC136289.1 G6PC1 DPYSL2 HNRNPA1P16
ANKRD20A19P AC016712.1 PTGES3L-AARSD1 AL135791.1 TBC1D3G USP37 FCRL1 TCF23 CNOT9 SLIT2 FBXO46 NOX5 SPMIP2 ADH4 BCORP1 AP006285.1 AP006285.2 NXNL2 EXOC3L4 BCL10 TMEM33 TNFRSF9 NDST4 MAP1B MLLT11
ALPP CLEC4C SLFN12L ZNF286A GGT1 ST8SIA1 LRRC10 NIBAN3 CD19 RNASEH1P2 CPN1 MUC15 FILIP1 ANKRD10 ITK DRC3 RP11-73M18.11 MTPAP SIGLEC10 AC131263.1 FCAR ADRB3 RP11-749H20.3 RP11-307A17.2 COX7B
HSPE1P13 CASP2 CFAP69 CFHR3 TSPAN10 RBM4 ITGAL SACK1F HCAR1 STAG3L1 CIBAR1P2 AC006326.3 WNT9B LPAL2 USP26 ZNF526 AC008914.1 AC005176.2 CASQ2 CAVIN4 SCIN MSS51 GAPDHP75 BRD8 AGO1
GAPDHP62 RP11-351I24.3 NDUFV2P1 H3-3B MYOM3 AC118758.1 DNAJC22 CAGE1 ZNF248 TMEM105 RP5-882O7.1 LIX1 AMD1P4 ENOX1 ZNF844 TMSB10P1 MTCYBP13 CRACR2A DZANK1 TBC1D3H AC000041.10 RPS5P3 MYH10 TMC2 RIN2
TAS2R30 TECRL CTD-2554C21.2 AC007040.11 TDRD1 ZNF716 CFAP107 IZUMO2 AC156455.2 KLKP1 CCP110 SLIRP-OT1 ANGPT2 ACOXL GCSAML DAAM1 PRDX2 PYHIN1 RBBP5 TM4SF20 ZRSR2P1 RP11-203I2.2 LINC02898 AP5S1 TP53BP1
PSD4 PPIAP25 AC009977.1 OPN1SW ANKLE1 OR11K1P OR7D2 CUBN TANGO6 GFI1B USHBP1 TMEM236 COX18 AC144530.1 CYP4A22 ARID2 MFN1 RP11-154D3.1 RP11-159F24.2 EPPIN FCRL5 CYB5R5 DNAJB7 NLRP11 FRG2B
